Phenotype: dilated heart ventricle
Species: Mus musculus
Database: Mouse Genome Informatics, Mammalian Phenotype annotations of single-gene genotypes
Description: the luminal space of one or both of the lower chambers of the heart is increased in volume or area, usually with an increase in contained fluid
Identifier: MP:0008022
Synonyms: cardiac ventricle dilation; cardiac ventricular dilation; dilated cardiac ventricle; dilated cardiac ventricles; dilated heart ventricles; heart ventricle dilation
Parent terms: is a dilated heart; is a abnormal heart ventricle morphology
Child terms with annotated genes: dilated heart left ventricle (103); dilated heart right ventricle (44)

Genes whose perturbation gives this phenotype (36):
- Pdcd1 (programmed cell death 1): Pdcd1<tm1Hon>/Pdcd1<tm1Hon> PMID:11209085
- Myl2 (myosin, light polypeptide 2, regulatory, cardiac, slow): Myl2<tm2.1Chen>/Myl2<tm2.1Chen> PMID:22426213
- Adgrg6 (adhesion G protein-coupled receptor G6): Adgrg6<tm1Apr>/Adgrg6<tm1Apr> PMID:21124978; Adgrg6<em2Jlp>/Adgrg6<em2Jlp> PMID:34767447
- Sgcd (sarcoglycan, delta (dystrophin-associated glycoprotein)): Sgcd<tm1Kcam>/Sgcd<tm1Kcam> PMID:10481911
- Nprl3 (nitrogen permease regulator-like 3): Nprl3<tm1.1Drhi>/Nprl3<tm1.1Drhi> PMID:22538705
- Ppp1r13l (protein phosphatase 1, regulatory subunit 13 like): Ppp1r13l<tm1.1Xlu>/Ppp1r13l<tm1.1Xlu> PMID:25691752
- Fgf16 (fibroblast growth factor 16): Fgf16<tm1Paca>/Y PMID:18565327
- Ywhae (tyrosine 3-monooxygenase/tryptophan 5-monooxygenase activation protein, epsilon polypeptide): Ywhae<tm1Awb>/Ywhae<tm1Awb> PMID:23071090
- Scn5a (sodium channel, voltage-gated, type V, alpha): Scn5a<tm3(SCN5A*)Rdn>/Scn5a<tm3(SCN5A*)Rdn> PMID:21824921
- Fes (Fes proto-oncogene, tyrosine kinase): Fes<tm2Mcs>/Fes<+> PMID:11977979
- Mir22 (microRNA 22): Mir22<tm1.1Arod>/Mir22<tm1.1Arod>
- Hdp1: Hdp1<Jrt>/Hdp1<+>
- Speg (SPEG complex locus): Speg<tm1Mkap>/Speg<tm1Mkap> PMID:19118250
- b2b904.1Clo: b2b904.1Clo/b2b904.1Clo
- Mrtfa (myocardin related transcription factor A): Mrtfa<tm1Swm>/Mrtfa<tm1Swm> PMID:16847333
- Bcl6 (B cell leukemia/lymphoma 6): Bcl6<tm1Htno>/Bcl6<tm1Htno> PMID:10533607
- b2b904Clo: b2b904Clo/b2b904Clo
- Nrg1 (neuregulin 1): Nrg1<tm1Leth>/Nrg1<tm1Leth> PMID:8643489
- Wdfy3 (WD repeat and FYVE domain containing 3): Wdfy3<Tn(pb-Act-RFP)1.1Zhu>/Wdfy3<Tn(pb-Act-RFP)1.1Zhu> PMID:30428088
- Zswim8 (zinc finger SWIM-type containing 8): Zswim8<em1Jtm>/Zswim8<em1Jtm> PMID:37553261
- Trex1 (three prime repair exonuclease 1): Trex1<tm1.1Fwpe>/Trex1<tm1.1Fwpe> PMID:25848017
- Lemd2 (LEM domain containing 2): Lemd2<em1Eno>/Lemd2<em1Eno> PMID:36377660
- Mir1a-1 (microRNA 1a-1): Mir1a-1<tm1Dsr>/Mir1a-1<tm1Dsr> PMID:24252873
- Esr2 (estrogen receptor 2 (beta)): Esr2<tm1Unc>/Esr2<tm1Unc> PMID:15375213
- Gas2l3 (growth arrest-specific 2 like 3): Gas2l3<tm1d(EUCOMM)Hmgu>/Gas2l3<tm1d(EUCOMM)Hmgu> PMID:28698371
- Ace2 (angiotensin converting enzyme 2): Ace2<tm1Pngr>/Y PMID:17499227
- Lmod2 (leiomodin 2 (cardiac)): Lmod2<Tn(pb-Act-RFP)1.1Zhu>/Lmod2<Tn(pb-Act-RFP)1.1Zhu> PMID:27274810
- Ltbp4 (latent transforming growth factor beta binding protein 4): Ltbp4<Gt(U3Cre)1Vmel>/Ltbp4<Gt(U3Cre)1Vmel> PMID:12208849
- Foxm1 (forkhead box M1): Foxm1<tm1.1Rhc>/Foxm1<tm1.1Rhc> PMID:17366632
- Ighmbp2 (immunoglobulin mu DNA binding protein 2): Ighmbp2<nmd-2J>/Ighmbp2<nmd-2J> PMID:15069027
- Cap2 (cyclase associated actin cytoskeleton regulatory protein 2): Cap2<tm1e(EUCOMM)Wtsi>/Cap2<tm1e(EUCOMM)Wtsi> PMID:22945801
- Hnrnpa1 (heterogeneous nuclear ribonucleoprotein A1): Hnrnpa1<tm1.1Cyf>/Hnrnpa1<tm1.1Cyf> PMID:28077597
- Phc1 (polyhomeotic 1): Phc1<tm1Os>/Phc1<tm1Os> PMID:9367423
- Hoxb4 (homeobox B4): Hoxb4<tm1Nrm>/Hoxb4<tm1Nrm> PMID:11518511
- Hbegf (heparin-binding EGF-like growth factor): Hbegf<tm1.1Mek>/Hbegf<tm1.1Mek> PMID:12621152
- Fgf9 (fibroblast growth factor 9): Fgf9<tm1Dor>/Fgf9<tm1Dor> PMID:11493531

Further genes annotated to more specific terms (113):
3425401B19Rik, Abcc9, Ackr3, Acot12, Adam19, Adipoq, Adra2b, Agtr2, Aifm1, Alpk3, Arhgap40, Atp2a2, Bag5, Baz1b, Cav1, Cav3, Chga, Ckmt2, Cluh, Col1a2, Crk, Csrp3, Des, Dsg2, Dusp7,
Eddm3b, Edn1, Efcab14, Fbln5, Fbn1, Fbxw5, Fkbp1a, Fnip1, Gaa, Gab1, Gja1, Grem2, Gt(ROSA)26Sor, Hand2, Hells, Hey2, hlb520, hlb521, Hmox1, Hoxa3, Hrc, Hycc1, Igf2r, Il6, Kcnj8,
Klf15, Lama4, Lamp2, Ldb3, Lmna, Lrrc10, Mapkap1, Mef2a, Mlip, Mmp2, Mospd3, Mybpc3, Myh11, Myh6, Myl7, Myoz2, Ncam2, Ncf1, Nexn, Ngf, Nkx2-5, Nol3, Nos3, Npr1, Ntf3,
Ntrk3, Opa3, Pax3, Pcdhgc3, Pdgfb, Pdgfrb, Pdlim3, Pdlim5, Pikfyve, Pla2g2e, Plce1, Pnpla2, Polg, Ppp1r14d, Ptger4, Ptpn11, Rb1cc1, Rbm20, Rxra, Slc4a1, Slc6a6, Slco2a1, Snx25, Sod2, Ssr1,
Synm, Tbx20, Tgfb2, Timp3, Tnni3k, Tnnt2, Ttn, Vcan, Wars1, Ywhaq, Zdhhc2, Zfp280d, Zmpste24
